# peptidyl-histidine phosphorylation

Organism: Escherichia coli K-12
Source: Gene Ontology annotations
Aspect: biological process
Evidence codes: IDA direct assay; IMP mutant phenotype; ISA sequence alignment; ISM sequence model; RCA reviewed computational analysis

The phosphorylation of peptidyl-histidine to form peptidyl-1'-phospho-L-histidine (otherwise known as tau-phosphohistidine, tele-phosphohistidine) or peptidyl-3'-phospho-L-histidine (otherwise known as pi-phosphohistidine, pros-phosphohistidine).

Genes annotated directly (22):
- ahpC (alkyl hydroperoxide reductase, AhpC component): acts upstream of or within, IDA PMID:35636362
- arcB (sensor histidine kinase ArcB): acts upstream of or within, IMP PMID:20097862
- atoS (sensor histidine kinase AtoS): acts upstream of or within, IMP PMID:18534200
- btsS (high-affinity pyruvate receptor): involved in, IMP PMID:22685278
- CheA(L): acts upstream of or within, IMP PMID:3185734
- cpxA (sensor histidine kinase CpxA): involved in, ISM PMID:9401031
- creC (sensory histidine kinase CreC): acts upstream of or within, IDA PMID:2228961
- cusS (sensor histidine kinase CusS): acts upstream of or within, IDA PMID:30530842; IMP PMID:30530842
- dpiB (sensor histidine kinase DpiB): acts upstream of or within, ISA PMID:9701802
- envZ (sensor histidine kinase EnvZ): acts upstream of or within, IDA PMID:8132603
- gatY (tagatose-1,6-bisphosphate aldolase 2): acts upstream of or within, IDA PMID:35636362
- glgP (glycogen phosphorylase): acts upstream of or within, IDA PMID:33277485
- glmM (phosphoglucosamine mutase): acts upstream of or within, IDA PMID:33277485
- glrK (histidine kinase GlrK): acts upstream of or within, ISM PMID:11320123
- htpG (chaperone protein HtpG): acts upstream of or within, IDA PMID:35636362
- kdpD (sensor histidine kinase KdpD): involved in, IMP PMID:8223625
- phoR (sensor histidine kinase PhoR): acts upstream of or within, IDA PMID:2693738
- ptsH (phosphocarrier protein HPr): acts upstream of or within, IDA PMID:5545082
- rcsC (histidine kinase RcsC): acts upstream of or within, ISM PMID:2404948
- rcsD (RcsD phosphotransferase): acts upstream of or within, RCA PMID:11309126
- rstB (sensor histidine kinase RstB): acts upstream of or within, IDA PMID:15522865
- zraS (sensor histidine kinase ZraS): acts upstream of or within, ISM PMID:11320123

Identifier: GO:0018106
Parent terms: is a protein phosphorylation
